PYHIN1 (Homo sapiens): relations recorded in curated interaction databases

PYHIN1 interacts with AATF (BioGRID) [PMID 28077445]; ABCD3 (BioGRID) [PMID 28077445]; ABCF1 (BioGRID) [PMID 28077445]; ACTR3 (BioGRID) [PMID 25665578]; ADAMTS1 (BioGRID) [PMID 28077445]; AGRN (IntAct/BioGRID) [PMID 25665578, 28077445]; AKAP8 (BioGRID) [PMID 28077445]; ANKRD17 (BioGRID) [PMID 28077445]; APLP2 (BioGRID) [PMID 28077445]; ATIC (IntAct/BioGRID) [PMID 25665578]; ATP6V1B2 (IntAct/BioGRID) [PMID 25665578]; ATRX (IntAct/BioGRID) [PMID 25665578, 28077445]; BAZ1A (IntAct/BioGRID) [PMID 25665578, 28077445]; BAZ1B (IntAct/BioGRID) [PMID 25665578, 28077445]; BAZ2A (IntAct/BioGRID) [PMID 25665578, 28077445]; BOP1 (BioGRID) [PMID 28077445]; BRIX1 (BioGRID) [PMID 28077445]; BSG (BioGRID) [PMID 28077445]; BTBD2 (BioGRID) [PMID 28077445]; BUD13 (BioGRID) [PMID 28077445]; BYSL (BioGRID) [PMID 28077445]; C1QBP (IntAct/BioGRID) [PMID 25665578, 28077445]; C5orf24 (IntAct/BioGRID) [PMID 25665578]; C8orf33 (BioGRID) [PMID 28077445]; CABIN1 (IntAct/BioGRID) [PMID 25665578].
PYHIN1 interacts with CACYBP (BioGRID) [PMID 25665578]; CALHM4 (IntAct/BioGRID) [PMID 26186194, 28514442, 33961781]; CALML3 (IntAct/BioGRID) [PMID 26186194, 28514442]; CBX5 (IntAct/BioGRID) [PMID 25665578, 28077445]; CCAR2 (IntAct/BioGRID) [PMID 25665578]; CCDC86 (BioGRID) [PMID 28077445]; CDC40 (BioGRID) [PMID 28077445]; CDK11B (BioGRID) [PMID 28077445]; CENPB (BioGRID) [PMID 28077445]; CENPV (BioGRID) [PMID 28077445]; CHD1 (BioGRID) [PMID 28077445]; CHD4 (IntAct/BioGRID) [PMID 25665578]; CHERP (BioGRID) [PMID 28077445]; CHMP1A (BioGRID) [PMID 28077445]; CIT (BioGRID) [PMID 31586073]; CKAP5 (BioGRID) [PMID 28077445]; COL18A1 (IntAct/BioGRID) [PMID 25665578]; COPA (IntAct/BioGRID) [PMID 25665578]; CPSF2 (BioGRID) [PMID 28077445]; CPSF6 (BioGRID) [PMID 28077445]; CRYBG1 (IntAct/BioGRID) [PMID 26186194, 28514442, 33961781]; CSNK2A2 (BioGRID) [PMID 28077445]; CSNK2B (BioGRID) [PMID 28077445]; CTCF (IntAct/BioGRID) [PMID 25665578, 28077445]; CTR9 (BioGRID) [PMID 28077445].
PYHIN1 interacts with CUL3 (BioGRID) [PMID 28077445]; CUL4A (BioGRID) [PMID 28077445]; CWC15 (BioGRID) [PMID 28077445]; DAP3 (BioGRID) [PMID 28077445]; DAXX (IntAct/BioGRID) [PMID 25665578]; DCAF1 (IntAct/BioGRID) [PMID 25665578, 26186194, 28077445, 28514442, 33961781]; DDB1 (IntAct/BioGRID) [PMID 25665578]; DDX50 (BioGRID) [PMID 28077445]; DHRS2 (BioGRID) [PMID 28077445]; DHX16 (BioGRID) [PMID 28077445]; DHX36 (BioGRID) [PMID 28077445]; DICER1 (BioGRID) [PMID 28077445]; DNAJC7 (IntAct/BioGRID) [PMID 25665578]; DNAJC9 (IntAct/BioGRID) [PMID 25665578]; DNMT1 (BioGRID) [PMID 25665578]; DSG4 (IntAct/BioGRID) [PMID 26186194, 28514442, 33961781]; DUSP12 (BioGRID) [PMID 28077445]; DUSP14 (IntAct/BioGRID) [PMID 28514442, 33961781]; EGFLAM (BioGRID) [PMID 28077445]; EIF3D (BioGRID) [PMID 28077445]; EIF3I (BioGRID) [PMID 28077445]; EIF4E (BioGRID) [PMID 28077445]; EIF5B (BioGRID) [PMID 28077445]; EXOSC10 (BioGRID) [PMID 28077445]; EXOSC4 (BioGRID) [PMID 28077445].
PYHIN1 interacts with EXOSC9 (BioGRID) [PMID 28077445]; FAM120A (BioGRID) [PMID 28077445]; FBXW11 (BioGRID) [PMID 28077445]; FOXC1 (IntAct/BioGRID) [PMID 25665578]; FUBP3 (BioGRID) [PMID 28077445]; G3BP2 (BioGRID) [PMID 28077445]; GAR1 (BioGRID) [PMID 28077445]; GATAD2B (BioGRID) [PMID 25665578]; GIGYF2 (BioGRID) [PMID 28077445]; GLG1 (BioGRID) [PMID 28077445]; GNL3L (BioGRID) [PMID 28077445]; GPC1 (BioGRID) [PMID 28077445]; GPC3 (BioGRID) [PMID 28077445]; GPC4 (IntAct/BioGRID) [PMID 25665578, 28077445]; GPC6 (BioGRID) [PMID 28077445]; GTF3C3 (BioGRID) [PMID 28077445]; GTF3C4 (BioGRID) [PMID 28077445]; GTPBP1 (BioGRID) [PMID 28077445]; GTPBP4 (IntAct/BioGRID) [PMID 25665578, 28077445]; H1-0 (BioGRID) [PMID 28077445]; H1-10 (IntAct/BioGRID) [PMID 25665578]; H1-2 (IntAct/BioGRID) [PMID 25665578]; H1-4 (IntAct/BioGRID) [PMID 25665578]; H2AX (BioGRID) [PMID 25665578]; H2AZ1 (BioGRID) [PMID 28077445].
PYHIN1 interacts with H4C1 (IntAct/BioGRID) [PMID 25665578]; H4C11 (IntAct/BioGRID) [PMID 25665578]; H4C12 (IntAct/BioGRID) [PMID 25665578]; H4C13 (IntAct/BioGRID) [PMID 25665578]; H4C14 (IntAct/BioGRID) [PMID 25665578]; H4C15 (IntAct/BioGRID) [PMID 25665578]; H4C16 (IntAct/BioGRID) [PMID 25665578]; H4C2 (IntAct/BioGRID) [PMID 25665578]; H4C3 (IntAct/BioGRID) [PMID 25665578]; H4C4 (IntAct/BioGRID) [PMID 25665578]; H4C5 (IntAct/BioGRID) [PMID 25665578]; H4C6 (IntAct/BioGRID) [PMID 25665578]; H4C8 (IntAct/BioGRID) [PMID 25665578]; H4C9 (IntAct/BioGRID) [PMID 25665578]; HAT1 (BioGRID) [PMID 25665578]; HDAC2 (BioGRID) [PMID 28077445]; HDGFL2 (BioGRID) [PMID 28077445]; HEPHL1 (IntAct/BioGRID) [PMID 26186194, 28514442, 33961781]; HERC5 (BioGRID) [PMID 28077445]; HIRA (IntAct/BioGRID) [PMID 25665578]; HMBOX1 (IntAct/BioGRID) [PMID 25665578]; HNRNPL (BioGRID) [PMID 28077445]; HNRNPR (BioGRID) [PMID 28077445]; HOXA13 (IntAct/BioGRID) [PMID 25665578]; HP1BP3 (BioGRID) [PMID 25665578, 28077445].
PYHIN1 interacts with HSPG2 (IntAct/BioGRID) [PMID 25665578, 28077445]; HTATSF1 (IntAct/BioGRID) [PMID 25665578, 28077445]; HUWE1 (IntAct/BioGRID) [PMID 25665578, 28077445]; IKZF5 (BioGRID) [PMID 25665578]; KEAP1 (BioGRID) [PMID 28077445]; KHDRBS1 (BioGRID) [PMID 28077445]; KIF5B (BioGRID) [PMID 25665578]; KPNA3 (BioGRID) [PMID 28077445]; KPNA4 (BioGRID) [PMID 28077445]; KRI1 (BioGRID) [PMID 28077445]; LAMA1 (BioGRID) [PMID 28077445]; LAMA4 (BioGRID) [PMID 28077445]; LAMA5 (BioGRID) [PMID 28077445]; LAMB1 (IntAct/BioGRID) [PMID 25665578, 28077445]; LAMC1 (IntAct/BioGRID) [PMID 25665578, 28077445]; LARP1 (BioGRID) [PMID 28077445]; LARP7 (BioGRID) [PMID 28077445]; LAS1L (IntAct/BioGRID) [PMID 25665578, 28077445]; LGALS3 (IntAct/BioGRID) [PMID 26186194, 28514442, 33961781]; LIG3 (IntAct/BioGRID) [PMID 25665578]; LLPH (BioGRID) [PMID 28077445]; LRRC15 (IntAct/BioGRID) [PMID 26186194, 28514442, 33961781]; LSG1 (BioGRID) [PMID 28077445]; LSM12 (BioGRID) [PMID 28077445]; LTV1 (BioGRID) [PMID 28077445].
PYHIN1 interacts with LUC7L3 (BioGRID) [PMID 28077445]; LYAR (BioGRID) [PMID 28077445]; LYG2 (IntAct/BioGRID) [PMID 26186194, 28514442, 33961781]; MACROH2A1 (BioGRID) [PMID 28077445]; MACROH2A2 (IntAct/BioGRID) [PMID 25665578]; MAGOHB (BioGRID) [PMID 28077445]; MAP1B (IntAct/BioGRID) [PMID 25665578]; MBD1 (IntAct/BioGRID) [PMID 25665578]; MCM2 (IntAct/BioGRID) [PMID 25665578]; MCM4 (IntAct/BioGRID) [PMID 25665578]; MDC1 (IntAct/BioGRID) [PMID 25665578]; MDM2 (BioGRID) [PMID 16479015, 26186194]; MDN1 (BioGRID) [PMID 28077445]; MECP2 (IntAct/BioGRID) [PMID 25665578]; MEPCE (BioGRID) [PMID 28077445]; MGA (IntAct/BioGRID) [PMID 25665578]; MKI67 (IntAct/BioGRID) [PMID 25665578]; MOV10 (BioGRID) [PMID 28077445]; MPHOSPH10 (BioGRID) [PMID 28077445]; MRE11 (BioGRID) [PMID 25665578]; MRPL47 (BioGRID) [PMID 28077445]; MRPS18B (BioGRID) [PMID 28077445]; MRPS22 (BioGRID) [PMID 28077445]; MRPS34 (BioGRID) [PMID 28077445]; MRPS7 (BioGRID) [PMID 28077445].
PYHIN1 interacts with MRTO4 (BioGRID) [PMID 28077445]; MTA1 (BioGRID) [PMID 28077445]; MTA2 (BioGRID) [PMID 28077445]; MYEF2 (BioGRID) [PMID 28077445]; NAP1L1 (BioGRID) [PMID 28077445]; NBN (IntAct/BioGRID) [PMID 25665578]; NCBP1 (BioGRID) [PMID 28077445]; NCOA5 (IntAct/BioGRID) [PMID 25665578, 28077445]; NEU2 (IntAct/BioGRID) [PMID 26186194, 28514442]; NID1 (BioGRID) [PMID 28077445]; NIP7 (BioGRID) [PMID 28077445]; NKRF (BioGRID) [PMID 28077445]; NKX2-4 (BioGRID) [PMID 25665578]; NMNAT1 (BioGRID) [PMID 28077445]; NOB1 (BioGRID) [PMID 28077445]; NOC2L (BioGRID) [PMID 28077445]; NOL9 (BioGRID) [PMID 28077445]; NOP16 (BioGRID) [PMID 28077445]; NOP53 (BioGRID) [PMID 28077445]; NR2C2 (IntAct/BioGRID) [PMID 25665578]; NR2F2 (IntAct/BioGRID) [PMID 25665578]; NRP1 (BioGRID) [PMID 28077445]; NRXN3 (BioGRID) [PMID 28077445]; NSUN2 (IntAct/BioGRID) [PMID 25665578, 28077445]; NUMA1 (IntAct/BioGRID) [PMID 25665578].
PYHIN1 interacts with NVL (BioGRID) [PMID 28077445]; PADI3 (IntAct/BioGRID) [PMID 26186194, 28514442, 33961781]; PAF1 (BioGRID) [PMID 28077445]; PARP1 (IntAct/BioGRID) [PMID 25665578]; PARP2 (IntAct/BioGRID) [PMID 25665578]; PELP1 (IntAct/BioGRID) [PMID 25665578, 28077445]; PES1 (BioGRID) [PMID 28077445]; PGK1 (IntAct/BioGRID) [PMID 25665578]; PHF14 (IntAct/BioGRID) [PMID 25665578]; PHF3 (BioGRID) [PMID 28077445]; PHF5A (BioGRID) [PMID 28077445]; PHIP (IntAct/BioGRID) [PMID 25665578]; PLCD1 (IntAct/BioGRID) [PMID 26186194, 28514442, 33961781]; PLS3 (BioGRID) [PMID 25665578]; PML (IntAct/BioGRID) [PMID 25665578]; POLR2A (BioGRID) [PMID 28077445]; POLR2E (BioGRID) [PMID 28077445]; POLR2H (BioGRID) [PMID 28077445]; PPHLN1 (BioGRID) [PMID 28077445]; PPIL1 (BioGRID) [PMID 28077445]; PPM1G (IntAct/BioGRID) [PMID 25665578, 28077445]; PRPF3 (BioGRID) [PMID 28077445]; PRPF38A (BioGRID) [PMID 28077445]; PRPF4 (BioGRID) [PMID 28077445]; PRRC2B (BioGRID) [PMID 28077445].
PYHIN1 interacts with PSMB7 (BioGRID) [PMID 28077445]; PUM1 (BioGRID) [PMID 28077445]; RACK1 (BioGRID) [PMID 28077445]; RAD50 (IntAct/BioGRID) [PMID 25665578]; RAI1 (IntAct/BioGRID) [PMID 25665578]; RANBP1 (BioGRID) [PMID 25665578]; RBBP5 (BioGRID) [PMID 28077445]; RBBP7 (IntAct/BioGRID) [PMID 25665578]; RBX1 (BioGRID) [PMID 28077445, 30349055]; RCN2 (IntAct/BioGRID) [PMID 25665578]; RFC2 (BioGRID) [PMID 28077445]; RFX1 (IntAct/BioGRID) [PMID 25665578]; RIOK2 (BioGRID) [PMID 28077445]; RNH1 (IntAct/BioGRID) [PMID 25665578]; RPL10 (BioGRID) [PMID 28077445]; RPL19 (BioGRID) [PMID 28077445]; RPL23A (BioGRID) [PMID 28077445]; RPL29 (BioGRID) [PMID 28077445]; RPL34 (BioGRID) [PMID 28077445]; RPL36 (BioGRID) [PMID 28077445]; RPL36A (BioGRID) [PMID 28077445]; RPL36AL (BioGRID) [PMID 28077445]; RPL4 (BioGRID) [PMID 28077445]; RPL6 (BioGRID) [PMID 28077445]; RPL7 (BioGRID) [PMID 28077445].
PYHIN1 interacts with RPL7A (BioGRID) [PMID 28077445]; RPL7L1 (BioGRID) [PMID 28077445]; RPL8 (BioGRID) [PMID 28077445]; RPL9 (BioGRID) [PMID 28077445]; RPL9P7 (BioGRID) [PMID 28077445]; RPL9P8 (BioGRID) [PMID 28077445]; RPS10 (BioGRID) [PMID 28077445]; RPS2 (BioGRID) [PMID 28077445]; RPS24 (BioGRID) [PMID 28077445]; RPS29 (BioGRID) [PMID 28077445]; RPS6 (BioGRID) [PMID 28077445]; RREB1 (IntAct/BioGRID) [PMID 25665578]; RRP12 (BioGRID) [PMID 28077445]; RSF1 (IntAct/BioGRID) [PMID 25665578]; RSL1D1 (IntAct/BioGRID) [PMID 25665578]; S100A3 (IntAct/BioGRID) [PMID 26186194, 28514442, 33961781]; SAFB (IntAct/BioGRID) [PMID 25665578, 28077445]; SAFB2 (IntAct/BioGRID) [PMID 25665578, 28077445]; SARS2 (BioGRID) [PMID 25665578]; SART3 (BioGRID) [PMID 28077445]; SATB1 (IntAct/BioGRID) [PMID 25665578]; SATB2 (IntAct/BioGRID) [PMID 25665578]; SCAF1 (BioGRID) [PMID 28077445]; SDAD1 (BioGRID) [PMID 28077445]; SDC1 (IntAct/BioGRID) [PMID 25665578, 28077445].
PYHIN1 interacts with SDC2 (IntAct/BioGRID) [PMID 25665578, 28077445]; SDC4 (BioGRID) [PMID 28077445]; SENP3 (IntAct/BioGRID) [PMID 25665578, 28077445]; SERPINB5 (BioGRID) [PMID 26186194]; SF3A2 (BioGRID) [PMID 28077445]; SF3A3 (BioGRID) [PMID 28077445]; SF3B2 (BioGRID) [PMID 28077445]; SF3B6 (BioGRID) [PMID 28077445]; SKIC8 (BioGRID) [PMID 28077445]; SLC16A1 (BioGRID) [PMID 28077445]; SLU7 (BioGRID) [PMID 28077445]; SLX9 (BioGRID) [PMID 28077445]; SMARCA1 (IntAct/BioGRID) [PMID 25665578]; SMARCA4 (BioGRID) [PMID 28077445]; SMARCA5 (IntAct/BioGRID) [PMID 25665578]; SNRNP70 (BioGRID) [PMID 28077445]; SNRPD1 (BioGRID) [PMID 28077445]; SNU13 (BioGRID) [PMID 28077445]; SPEN (BioGRID) [PMID 28077445]; SRP14 (BioGRID) [PMID 28077445]; SRP72 (BioGRID) [PMID 28077445]; SRPK2 (BioGRID) [PMID 28077445]; SRRM2 (IntAct/BioGRID) [PMID 25665578]; SRSF10 (BioGRID) [PMID 28077445]; SRSF4 (BioGRID) [PMID 28077445].
PYHIN1 interacts with SRSF9 (BioGRID) [PMID 28077445]; SSRP1 (BioGRID) [PMID 28077445]; STRBP (BioGRID) [PMID 28077445]; SUGP2 (BioGRID) [PMID 28077445]; SUPT16H (IntAct/BioGRID) [PMID 25665578, 28077445]; SUPT5H (IntAct/BioGRID) [PMID 25665578, 28077445]; SUPT6H (BioGRID) [PMID 28077445]; TBL3 (BioGRID) [PMID 28077445]; TBP (IntAct/BioGRID) [PMID 25665578]; TCF20 (IntAct/BioGRID) [PMID 25665578]; TCOF1 (BioGRID) [PMID 28077445]; TECR (BioGRID) [PMID 28077445]; TEX10 (IntAct/BioGRID) [PMID 25665578, 28077445]; TFAM (IntAct/BioGRID) [PMID 25665578, 28077445]; TFAP2A (IntAct/BioGRID) [PMID 25665578]; TFAP4 (BioGRID) [PMID 25665578]; TFIP11 (BioGRID) [PMID 28077445]; TMA16 (BioGRID) [PMID 28077445]; TMEFF1 (BioGRID) [PMID 28077445]; TMPO (IntAct/BioGRID) [PMID 25665578]; TOP2A (BioGRID) [PMID 28077445]; TOP2B (BioGRID) [PMID 28077445]; TP53 (BioGRID) [PMID 32807901]; TRIM26 (IntAct/BioGRID) [PMID 26186194, 28077445, 28514442, 33961781]; TSR1 (BioGRID) [PMID 28077445].
PYHIN1 interacts with TTF2 (IntAct/BioGRID) [PMID 25665578]; TWNK (IntAct/BioGRID) [PMID 25665578, 28077445]; U2AF1 (IntAct/BioGRID) [PMID 25665578]; U2SURP (BioGRID) [PMID 28077445]; UBN1 (IntAct/BioGRID) [PMID 25665578]; UBN2 (IntAct/BioGRID) [PMID 25665578]; UBR5 (BioGRID) [PMID 28077445]; UBTF (BioGRID) [PMID 28077445]; UCHL1 (IntAct/BioGRID) [PMID 25665578]; UPF1 (BioGRID) [PMID 28077445]; USP11 (BioGRID) [PMID 28077445]; USP7 (IntAct/BioGRID) [PMID 25665578, 28077445]; UTP14A (BioGRID) [PMID 28077445]; VCAN (BioGRID) [PMID 28077445]; VSIG8 (IntAct/BioGRID) [PMID 26186194, 28514442, 33961781]; WBP11 (BioGRID) [PMID 28077445]; WDR12 (BioGRID) [PMID 28077445]; WDR18 (BioGRID) [PMID 28077445]; WDR33 (BioGRID) [PMID 28077445]; WDR83 (BioGRID) [PMID 28077445]; WIZ (BioGRID) [PMID 28077445]; WRNIP1 (BioGRID) [PMID 28077445]; WTAP (BioGRID) [PMID 28077445]; XAB2 (BioGRID) [PMID 28077445]; XRCC5 (IntAct/BioGRID) [PMID 25665578].
PYHIN1 interacts with XRCC6 (IntAct/BioGRID) [PMID 25665578]; XRN2 (BioGRID) [PMID 28077445]; XYLT2 (BioGRID) [PMID 28077445]; YTHDC1 (BioGRID) [PMID 28077445]; YWHAG (IntAct/BioGRID) [PMID 25665578]; YWHAH (IntAct/BioGRID) [PMID 25665578]; ZBTB44 (BioGRID) [PMID 25665578]; ZC3H14 (BioGRID) [PMID 28077445]; ZC3H18 (BioGRID) [PMID 28077445]; ZCCHC3 (BioGRID) [PMID 28077445]; ZCCHC8 (BioGRID) [PMID 28077445]; ZMYM2 (IntAct/BioGRID) [PMID 25665578]; ZMYM4 (IntAct/BioGRID) [PMID 25665578]; ZNF148 (IntAct/BioGRID) [PMID 25665578]; ZNF280C (BioGRID) [PMID 28077445]; ZNF326 (BioGRID) [PMID 28077445]; ZNF384 (IntAct/BioGRID) [PMID 25665578]; ZNF428 (IntAct/BioGRID) [PMID 25665578]; ZNF622 (BioGRID) [PMID 28077445]; ZNF646 (IntAct/BioGRID) [PMID 25665578]; ZNF687 (BioGRID) [PMID 28077445]; ZNF711 (IntAct/BioGRID) [PMID 25665578].